microRNA set: FGFR1
Species: Homo sapiens
Database: miEAA, TransmiR Transcription factors precursor

microRNAs (551):
hsa-mir-6881, hsa-mir-4480, hsa-mir-1234, hsa-mir-4292, hsa-mir-4312, hsa-mir-4709, hsa-mir-6089-2, hsa-mir-6872, hsa-mir-4485, hsa-mir-378d-2, hsa-mir-4641, hsa-mir-7851, hsa-mir-548j, hsa-mir-6751, hsa-mir-3665, hsa-mir-1303, hsa-mir-4748, hsa-mir-210, hsa-mir-8075, hsa-mir-4657, hsa-mir-3127, hsa-mir-1470, hsa-mir-6859-3, hsa-mir-3134, hsa-mir-338,
hsa-mir-6734, hsa-mir-26a-2, hsa-mir-1225, hsa-mir-3677, hsa-mir-6770-1, hsa-mir-4285, hsa-mir-3184, hsa-mir-550a-2, hsa-mir-7705, hsa-mir-4649, hsa-mir-3684, hsa-mir-5047, hsa-mir-6511b-1, hsa-mir-1228, hsa-mir-4442, hsa-mir-548k, hsa-mir-627, hsa-mir-4804, hsa-mir-3654, hsa-mir-4741, hsa-mir-6727, hsa-mir-548e, hsa-mir-12115, hsa-mir-4794, hsa-mir-4796,
hsa-mir-548at, hsa-mir-4315-1, hsa-mir-1302-10, hsa-mir-499a, hsa-mir-3180-5, hsa-mir-10396a, hsa-mir-548s, hsa-mir-6782, hsa-mir-5687, hsa-mir-6761, hsa-mir-8086, hsa-mir-6511a-1, hsa-mir-4296, hsa-mir-6756, hsa-mir-4749, hsa-mir-3908, hsa-mir-3125, hsa-mir-659, hsa-mir-5089, hsa-mir-586, hsa-mir-4797, hsa-mir-3938, hsa-mir-6862-1, hsa-mir-4714, hsa-mir-4723,
hsa-mir-4639, hsa-mir-6769a, hsa-mir-657, hsa-mir-181b-2, hsa-mir-22, hsa-mir-1271, hsa-mir-7706, hsa-mir-6786, hsa-mir-6850, hsa-mir-641, hsa-mir-3650, hsa-mir-3678, hsa-mir-7110, hsa-mir-4525, hsa-mir-149, hsa-mir-16-1, hsa-mir-4658, hsa-mir-6856, hsa-mir-103a-2, hsa-let-7g, hsa-mir-6509, hsa-mir-1183, hsa-mir-30c-1, hsa-mir-1976, hsa-mir-1284,
hsa-mir-6794, hsa-mir-5188, hsa-mir-3944, hsa-mir-4470, hsa-mir-4467, hsa-mir-6806, hsa-mir-4453, hsa-mir-4487, hsa-mir-3176, hsa-let-7e, hsa-mir-3960, hsa-mir-4434, hsa-mir-320e, hsa-mir-4642, hsa-mir-4508, hsa-mir-3199-2, hsa-mir-1302-2, hsa-mir-4728, hsa-mir-4449, hsa-mir-4753, hsa-mir-25, hsa-mir-4762, hsa-mir-10523, hsa-mir-1322, hsa-mir-5010,
hsa-mir-3124, hsa-mir-3162, hsa-mir-320b-1, hsa-mir-8085, hsa-mir-4448, hsa-mir-4684, hsa-mir-608, hsa-mir-1276, hsa-mir-6793, hsa-mir-598, hsa-mir-181a-2, hsa-mir-3978, hsa-mir-12122, hsa-mir-4782, hsa-mir-6090, hsa-mir-4474, hsa-mir-571, hsa-mir-6870, hsa-mir-4755, hsa-mir-3198-1, hsa-mir-4758, hsa-mir-7107, hsa-mir-1913, hsa-mir-1289-1, hsa-mir-1825,
hsa-mir-548aw, hsa-mir-5091, hsa-mir-1180, hsa-mir-640, hsa-mir-3191, hsa-mir-3652, hsa-mir-6808, hsa-mir-663a, hsa-mir-590, hsa-mir-4803, hsa-mir-3618, hsa-mir-6798, hsa-mir-3662, hsa-mir-505, hsa-mir-4440, hsa-mir-6842, hsa-mir-4676, hsa-mir-3064, hsa-mir-326, hsa-mir-1914, hsa-mir-638, hsa-mir-4633, hsa-mir-3133, hsa-mir-12133, hsa-mir-548n,
hsa-mir-6719, hsa-mir-3926-1, hsa-mir-4668, hsa-mir-30e, hsa-mir-548al, hsa-mir-569, hsa-mir-4514, hsa-mir-3128, hsa-mir-761, hsa-mir-4730, hsa-mir-4326, hsa-mir-624, hsa-mir-6742, hsa-mir-4721, hsa-mir-6764, hsa-mir-1288, hsa-mir-10400, hsa-mir-607, hsa-mir-4787, hsa-mir-3198-2, hsa-mir-2355, hsa-mir-4482, hsa-mir-3613, hsa-mir-320b-2, hsa-mir-3648-2,
hsa-mir-620, hsa-mir-3188, hsa-mir-20a, hsa-mir-6797, hsa-mir-551b, hsa-mir-6776, hsa-mir-591, hsa-mir-765, hsa-mir-6780a, hsa-mir-6882, hsa-mir-1307, hsa-mir-6799, hsa-mir-6780b, hsa-mir-3935, hsa-mir-548h-3, hsa-mir-3614, hsa-mir-4492, hsa-mir-647, hsa-mir-4734, hsa-mir-6868, hsa-mir-8055, hsa-mir-1236, hsa-mir-181c, hsa-mir-885, hsa-mir-558,
hsa-mir-340, hsa-mir-6837, hsa-mir-762, hsa-mir-3922, hsa-mir-613, hsa-mir-3140, hsa-mir-4669, hsa-mir-7150, hsa-mir-6848, hsa-mir-4648, hsa-mir-6748, hsa-mir-4659a, hsa-mir-6514, hsa-mir-1244-1, hsa-mir-6844, hsa-mir-601, hsa-mir-33b, hsa-mir-4522, hsa-mir-4786, hsa-mir-3917, hsa-mir-4425, hsa-mir-6829, hsa-mir-6743, hsa-mir-551a, hsa-mir-4754,
hsa-mir-6737, hsa-mir-621, hsa-mir-3170, hsa-mir-3909, hsa-mir-877, hsa-mir-583, hsa-mir-597, hsa-mir-6836, hsa-mir-3680-2, hsa-mir-6515, hsa-mir-1182, hsa-mir-6741, hsa-mir-4329, hsa-mir-26b, hsa-mir-4660, hsa-mir-8063, hsa-mir-5090, hsa-mir-6812, hsa-mir-4745, hsa-mir-7703, hsa-mir-4530, hsa-mir-19b-1, hsa-mir-3180-2, hsa-mir-6508, hsa-mir-10394,
hsa-mir-6750, hsa-mir-4757, hsa-mir-5001, hsa-mir-103a-1, hsa-mir-6869, hsa-mir-7-3, hsa-mir-4720, hsa-mir-3177, hsa-mir-939, hsa-mir-6803, hsa-mir-4781, hsa-mir-6770-3, hsa-mir-6529, hsa-mir-4451, hsa-mir-4637, hsa-mir-4674, hsa-mir-1255b-2, hsa-mir-6763, hsa-mir-6736, hsa-mir-4647, hsa-mir-4254, hsa-mir-4422, hsa-mir-5582, hsa-mir-4644, hsa-mir-5697,
hsa-mir-423, hsa-mir-1184-1, hsa-mir-4735, hsa-mir-4295, hsa-mir-6853, hsa-mir-10392, hsa-mir-3610, hsa-mir-4724, hsa-mir-1537, hsa-mir-6740, hsa-mir-6762, hsa-mir-6079, hsa-mir-6785, hsa-mir-130a, hsa-mir-6821, hsa-mir-4512, hsa-mir-4774, hsa-mir-6802, hsa-mir-181d, hsa-mir-4775, hsa-mir-4768, hsa-mir-6862-2, hsa-mir-6864, hsa-mir-18a, hsa-mir-643,
hsa-mir-544b, hsa-mir-2277, hsa-mir-3180-1, hsa-mir-581, hsa-mir-1296, hsa-mir-4742, hsa-mir-4784, hsa-mir-3085, hsa-mir-1278, hsa-mir-1343, hsa-mir-4515, hsa-mir-12128, hsa-mir-3173, hsa-mir-6717, hsa-mir-593, hsa-mir-8077, hsa-mir-1255a, hsa-mir-219a-2, hsa-mir-4726, hsa-mir-125a, hsa-mir-5690, hsa-mir-6892, hsa-mir-12135, hsa-mir-8066, hsa-mir-21,
hsa-mir-3973, hsa-mir-4673, hsa-mir-1306, hsa-mir-6749, hsa-mir-4701, hsa-mir-548ar, hsa-mir-5584, hsa-mir-6735, hsa-mir-212, hsa-mir-7845, hsa-mir-95, hsa-mir-1304, hsa-mir-148a, hsa-mir-619, hsa-mir-135a-1, hsa-mir-3688-2, hsa-mir-661, hsa-mir-6796, hsa-mir-15a, hsa-mir-4653, hsa-mir-9-3, hsa-mir-4488, hsa-mir-4646, hsa-mir-3161, hsa-mir-6506,
hsa-mir-9-2, hsa-mir-12119, hsa-mir-6851, hsa-mir-4520-2, hsa-mir-4511, hsa-mir-106b, hsa-mir-345, hsa-mir-92a-1, hsa-mir-3183, hsa-mir-6125, hsa-mir-4523, hsa-mir-4706, hsa-mir-3165, hsa-mir-1250, hsa-mir-7974, hsa-mir-6726, hsa-mir-578, hsa-mir-19a, hsa-mir-3180-3, hsa-mir-3150a, hsa-mir-4665, hsa-mir-6879, hsa-mir-3115, hsa-mir-4469, hsa-mir-3135a,
hsa-mir-6816, hsa-mir-3163, hsa-mir-4680, hsa-mir-342, hsa-mir-5587, hsa-mir-5706, hsa-mir-3939, hsa-mir-1262, hsa-mir-99b, hsa-mir-1301, hsa-mir-550a-1, hsa-mir-8072, hsa-mir-3175, hsa-mir-933, hsa-mir-568, hsa-mir-28, hsa-mir-4638, hsa-mir-3655, hsa-mir-4498, hsa-mir-555, hsa-mir-4504, hsa-mir-320a, hsa-mir-4793, hsa-mir-6889, hsa-mir-6739,
hsa-mir-3659, hsa-mir-6826, hsa-mir-93, hsa-mir-193b, hsa-mir-6504, hsa-mir-132, hsa-mir-6865, hsa-mir-4315-2, hsa-mir-10397, hsa-mir-4766, hsa-mir-10525, hsa-mir-6866, hsa-mir-3139, hsa-mir-3138, hsa-mir-365a, hsa-mir-637, hsa-mir-6804, hsa-mir-6801, hsa-mir-6779, hsa-mir-1231, hsa-mir-6767, hsa-mir-6819, hsa-mir-4785, hsa-mir-548c, hsa-mir-219a-1,
hsa-mir-4441, hsa-mir-3928, hsa-mir-2467, hsa-mir-1292, hsa-mir-6505, hsa-mir-101-2, hsa-mir-6777, hsa-mir-6859-1, hsa-mir-146b, hsa-mir-6746, hsa-mir-4747, hsa-mir-616, hsa-mir-3615, hsa-mir-140, hsa-mir-6849, hsa-mir-10522, hsa-mir-1302-3, hsa-mir-5088, hsa-mir-6840, hsa-mir-4519, hsa-mir-3126, hsa-mir-1285-1, hsa-mir-4473, hsa-mir-4681, hsa-mir-17,
hsa-mir-940, hsa-mir-2861, hsa-mir-346, hsa-mir-3649, hsa-mir-3181, hsa-mir-6733, hsa-mir-6832, hsa-mir-3605, hsa-mir-4655, hsa-mir-5004, hsa-mir-6838, hsa-mir-6855, hsa-mir-1256, hsa-mir-636, hsa-mir-548o-2, hsa-mir-7161, hsa-mir-5585, hsa-mir-4738, hsa-mir-4672, hsa-mir-1226, hsa-mir-4764, hsa-mir-6810, hsa-mir-9899, hsa-mir-32, hsa-mir-635,
hsa-mir-6721, hsa-mir-198, hsa-mir-92b, hsa-mir-4700, hsa-mir-6089-1, hsa-mir-5006, hsa-mir-1260b, hsa-mir-4677, hsa-mir-580, hsa-mir-3651, hsa-mir-6852, hsa-mir-6833, hsa-mir-658, hsa-mir-6871, hsa-mir-6747, hsa-mir-1281, hsa-mir-6755, hsa-mir-612, hsa-mir-484, hsa-mir-3940, hsa-mir-1302-11, hsa-mir-4750, hsa-mir-6805, hsa-mir-2909, hsa-mir-6759,
hsa-mir-4306, hsa-mir-4688, hsa-mir-7-1, hsa-mir-4729, hsa-mir-3943, hsa-mir-7152, hsa-mir-6847, hsa-mir-3121, hsa-mir-3158-1, hsa-mir-9-1, hsa-mir-33a, hsa-mir-1538, hsa-mir-5191, hsa-mir-7854, hsa-mir-5572, hsa-mir-652, hsa-mir-3691, hsa-mir-6807, hsa-mir-4438, hsa-mir-4651, hsa-mir-12136, hsa-mir-8064, hsa-mir-937, hsa-mir-548aq, hsa-mir-6732,
hsa-mir-4263
